AM-38
Homo sapiens, Harmonizome dataset Sanger Dependency Map Cancer Cell Line Proteomics

Link: https://cellmodelpassports.sanger.ac.uk/passports/SIDM00492
Set type: cell line
Association: gene-cell line associations by differential expression of genes across cell lines
Measurement: protein expression by mass spectrometry

Higher abundance (97):
DYSF, GSTO1, NUDT5, EEA1, TRMT1, CUL4B, CUTA, USP15, RAPH1, IGKV4-1, ERICH1, ALDH1A3, WDR76, SH3GL1, FAHD2A, PXN, WDR73, TRIP6, SRGAP1, ATOX1, BCAR1, LARP4B, AMOTL1, CPA4, BLOC1S2,
LIMS1, DYNC1I2, GALM, ASAP1, YY1, FDXR, CA2, DNMBP, KRT73, HGS, PLIN3, PFKP, UAP1, RNF126, AASDHPPT, ARNT, ECI2, ACBD6, TUBB6, RBBP5, TXNRD1, NMT2, AKAP12, FOSL1, BRK1,
POC1B, COL13A1, BAX, PRKAA1, CRK, SACK1F, PPCDC, FAM184A, NF2, SEPHS1P7, RILPL1, GLRX, CAND2, YEATS4, ARHGAP18, SMS, SNRNP27, MAGEA10, HSDL1, REXO2, PLD2, MVP, TXNDC9, MAPK3, BEND2,
AMOTL2, FAM114A1, DTD1, TIGAR, CD59, SNX6, HOPX, PALM2AKAP2, DDB1, RNF214, YJU2, NIT2, TSSC4, MAP3K3, DST, STX2, PPP1R13L, PGM2, CEMIP, DYNC1H1, RASAL2, TRIO

Lower abundance (97):
- LRRC1 (leucine rich repeat containing 1)
- LAMTOR2 (late endosomal/lysosomal adaptor, MAPK and MTOR activator 2)
- DAG1 (dystroglycan 1)
- ECH1 (enoyl-CoA hydratase 1)
- GNAT2 (G protein subunit alpha transducin 2)
- SFT2D2 (SFT2 domain containing 2)
- NDUFC2 (NADH:ubiquinone oxidoreductase subunit C2)
- UBAC2 (UBA domain containing 2)
- SMARCA5 (SNF2 related chromatin remodeling ATPase 5)
- SRBD1 (S1 RNA binding domain 1)
- AP2A2 (adaptor related protein complex 2 subunit alpha 2)
- SRC (SRC proto-oncogene, non-receptor tyrosine kinase)
- PDS5B (PDS5 cohesin associated factor B)
- ARFGEF2 (ARF guanine nucleotide exchange factor 2)
- NDC1 (NDC1 transmembrane nucleoporin)
- SEC62 (SEC62 preprotein translocation factor)
- ERGIC2 (ERGIC and golgi 2)
- RBBP6 (RB binding protein 6, ubiquitin ligase)
- LMOD1 (leiomodin 1)
- HMGN1 (high mobility group nucleosome binding domain 1)
- SYVN1 (synoviolin 1)
- ZNF629 (zinc finger protein 629)
- FANCI (FA complementation group I)
- HNRNPA2B1 (heterogeneous nuclear ribonucleoprotein A2/B1)
- TMEM65 (transmembrane protein 65)
- NVL (nuclear VCP like)
- DDX49 (DEAD-box helicase 49)
- MTHFD2 (methylenetetrahydrofolate dehydrogenase (NADP+ dependent) 2, methenyltetrahydrofolate cyclohydrolase)
- DNAJB6 (DnaJ heat shock protein family (Hsp40) member B6)
- PARG (poly(ADP-ribose) glycohydrolase)
- XAB2 (XPA binding protein 2)
- GTF2H5 (general transcription factor IIH subunit 5)
- ITGA4 (integrin subunit alpha 4)
- LSG1 (large 60S subunit nuclear export GTPase 1)
- STARD7 (StAR related lipid transfer domain containing 7)
- MRPL28 (mitochondrial ribosomal protein L28)
- RSRC1 (arginine and serine rich coiled-coil 1)
- TRIM29 (tripartite motif containing 29)
- ZKSCAN1 (zinc finger with KRAB and SCAN domains 1)
- COG1 (component of oligomeric golgi complex 1)
- GHITM (growth hormone inducible transmembrane protein)
- PDLIM1 (PDZ and LIM domain 1)
- BCLAF1 (BCL2 associated transcription factor 1)
- OPA1 (OPA1 mitochondrial dynamin like GTPase)
- CNTNAP1 (contactin associated protein 1)
- CLPTM1L (CLPTM1 like)
- XRN1 (5'-3' exoribonuclease 1)
- PTPRJ (protein tyrosine phosphatase receptor type J)
- MYOZ2 (myozenin 2)
- MRM1 (mitochondrial rRNA methyltransferase 1)
- SLTM (SAFB like transcription modulator)
- AMFR (autocrine motility factor receptor)
- FADS1 (fatty acid desaturase 1)
- LAMTOR3 (late endosomal/lysosomal adaptor, MAPK and MTOR activator 3)
- RBMX (RNA binding motif protein X-linked)
- ACTL6A (actin like 6A)
- DDX60 (DExD/H-box helicase 60)
- VRK3 (VRK serine/threonine kinase 3)
- BRD2 (bromodomain containing 2)
- SPTAN1 (spectrin alpha, non-erythrocytic 1)
- DTX3L (deltex E3 ubiquitin ligase 3L)
- RFC1 (replication factor C subunit 1)
- MTDH (metadherin)
- POLR3A (RNA polymerase III subunit A)
- EBAG9 (estrogen receptor binding site associated antigen 9)
- BCR (BCR activator of RhoGEF and GTPase)
- GTF3C5 (general transcription factor IIIC subunit 5)
- USF1 (upstream transcription factor 1)
- APLF (aprataxin and PNKP like factor)
- CYBA (cytochrome b-245 alpha chain)
- MCCC1 (methylcrotonyl-CoA carboxylase subunit 1)
- GTF3C1 (general transcription factor IIIC subunit 1)
- ERH (ERH mRNA splicing and mitosis factor)
- DHX8 (DEAH-box helicase 8)
- CISD1 (CDGSH iron sulfur domain 1)
- ZNF644 (zinc finger protein 644)
- RREB1 (ras responsive element binding protein 1)
- BCAT1 (branched chain amino acid transaminase 1)
- SLC25A3 (solute carrier family 25 member 3)
- ISG20L2 (interferon stimulated exonuclease gene 20 like 2)
- CHEK1 (checkpoint kinase 1)
- PLPP6 (phospholipid phosphatase 6)
- SPTBN1 (spectrin beta, non-erythrocytic 1)
- CHURC1 (churchill domain containing 1)
- POLG2 (DNA polymerase gamma 2, accessory subunit)
- CCP110 (centriolar coiled-coil protein 110)
- CCDC93 (CCC complex scaffolding subunit CCDC93)
- RRP1B (ribosomal RNA processing 1B)
- HNF1A (HNF1 homeobox A)
- HNRNPUL2 (heterogeneous nuclear ribonucleoprotein U like 2)
- PPIG (peptidylprolyl isomerase G)
- ARHGAP30 (Rho GTPase activating protein 30)
- SON (SON DNA and RNA binding protein)
- KAT7 (lysine acetyltransferase 7)
- IGSF1 (immunoglobulin superfamily member 1)
- MTFMT (mitochondrial methionyl-tRNA formyltransferase)
- HPSE (heparanase)
